tapasin binding (GO:0046980)
Homo sapiens, miEAA, GO Annotations indirect mature

microRNAs (4):
- hsa-miR-6840-3p
- hsa-miR-5685
- hsa-miR-4323
- hsa-miR-4690-3p
